Relations of Homo sapiens C8orf33 in curated interaction databases, through Pathway Commons

C8orf33 interacts with AAMP (IntAct/BioGRID) [PMID 21900206]; ACE2 (BioGRID) [PMID 36057605]; ADARB1 (BioGRID) [PMID 33961781]; ALAS1 (IntAct/BioGRID) [PMID 21900206]; ANLN (BioGRID) [PMID 33961781]; ANOS1 (BioGRID) [PMID 33961781]; APP (BioGRID) [PMID 21244100, 21832049]; BAG1 (BioGRID) [PMID 34428256]; BCAR1 (BioGRID) [PMID 33001583]; BLOC1S2 (IntAct/BioGRID) [PMID 21900206]; BRD4 (IntAct/BioGRID) [PMID 21900206, 31239290]; CAND1 (IntAct/BioGRID) [PMID 21145461]; CBX6 (BioGRID) [PMID 33961781]; CCDC137 (BioGRID) [PMID 33961781]; CCNF (BioGRID) [PMID 36114006]; CEP70 (IntAct/BioGRID) [PMID 21900206, 25416956, 31515488]; CFTR (IntAct) [PMID 35156780, 36012204]; CHMP3 (BioGRID) [PMID 33961781]; CHMP7 (BioGRID) [PMID 35271311]; CNBP (IntAct/BioGRID) [PMID 28514442, 33961781]; COPS5 (BioGRID) [PMID 31950832]; CPSF4 (BioGRID) [PMID 35271311]; CRELD2 (IntAct/BioGRID) [PMID 21900206]; CUL3 (IntAct/BioGRID) [PMID 21145461]; DCP1B (BioGRID) [PMID 33961781].
C8orf33 interacts with DDRGK1 (BioGRID) [PMID 32807901]; DDX21 (BioGRID) [PMID 33961781]; DISC1 (IntAct/BioGRID) [PMID 32296183]; DKC1 (IntAct/BioGRID) [PMID 30021884]; DVL3 (IntAct/BioGRID) [PMID 21900206]; EDRF1 (IntAct/BioGRID) [PMID 21900206]; ENO1 (BioGRID) [PMID 22658674]; EPDR1 (BioGRID) [PMID 33961781]; EPS8 (IntAct/BioGRID) [PMID 21900206]; ESR1 (IntAct/BioGRID) [PMID 31527615]; FAM9B (IntAct/BioGRID) [PMID 25416956]; FEZ1 (IntAct/BioGRID) [PMID 21900206]; FIP1L1 (BioGRID) [PMID 35271311]; FST (IntAct/BioGRID) [PMID 21900206]; FYN (IntAct/BioGRID) [PMID 21900206]; GABARAP (IntAct) [PMID 20562859]; GIT1 (IntAct/BioGRID/HPRD) [PMID 16169070, 21900206]; GPRASP1 (BioGRID/HPRD) [PMID 16169070]; GRWD1 (BioGRID) [PMID 33961781, 35271311]; H1-4 (BioGRID) [PMID 33961781]; H1-8 (BioGRID) [PMID 33961781]; H2BC21 (IntAct/BioGRID) [PMID 30021884]; HAP1 (IntAct/BioGRID/HPRD) [PMID 16169070, 21900206]; HDGF (IntAct/BioGRID) [PMID 21907836]; HMBOX1 (IntAct/BioGRID) [PMID 25416956, 32296183].
C8orf33 interacts with IFI16 (BioGRID) [PMID 25693804, 31665637]; IKZF1 (IntAct/BioGRID) [PMID 25416956, 32296183]; ILF3 (BioGRID) [PMID 33961781]; IMMT (IntAct/BioGRID) [PMID 21900206]; KBTBD7 (IntAct/BioGRID) [PMID 21900206]; KCTD6 (IntAct/BioGRID) [PMID 25416956]; KNOP1 (IntAct/BioGRID) [PMID 28514442, 33961781]; KRBOX4 (IntAct/BioGRID) [PMID 26496610]; KRTAP10-7 (IntAct/BioGRID) [PMID 25416956]; LAMP5 (BioGRID) [PMID 33961781]; LARP7 (BioGRID) [PMID 29845934]; LDOC1 (IntAct) [PMID 31515488]; LIN28A (IntAct/BioGRID) [PMID 33961781, 34816099]; LLPH (BioGRID) [PMID 33961781]; LMBR1L (BioGRID) [PMID 31073040]; LYAR (BioGRID) [PMID 33961781]; LZTS2 (IntAct/BioGRID) [PMID 25416956]; MAFB (BioGRID) [PMID 31822558]; MAGEB10 (IntAct/BioGRID) [PMID 28514442, 33961781]; MAGEB2 (BioGRID) [PMID 33961781]; MAP4K2 (BioGRID) [PMID 32640226]; MAP4K4 (BioGRID) [PMID 32640226]; MAP4K5 (BioGRID) [PMID 32640226]; MAPK8IP2 (IntAct/BioGRID) [PMID 25814554]; MAPT (IntAct) [PMID 26269332].
C8orf33 interacts with MCC (IntAct/BioGRID) [PMID 32296183]; MDFI (IntAct/BioGRID) [PMID 19060904, 32296183]; MEPCE (BioGRID) [PMID 29845934]; MKI67 (IntAct/BioGRID) [PMID 26949251]; MOV10 (BioGRID) [PMID 22658674]; MRFAP1 (IntAct/BioGRID) [PMID 21900206]; MRPS2 (BioGRID) [PMID 35271311]; MRPS23 (BioGRID) [PMID 35271311]; MRPS28 (BioGRID) [PMID 35271311]; MRPS9 (BioGRID) [PMID 35271311]; MYBBP1A (BioGRID) [PMID 33961781]; MYC (BioGRID) [PMID 35013218]; MYCN (BioGRID) [PMID 35013218]; NACC1 (IntAct/BioGRID) [PMID 32296183]; NFE2L1 (IntAct/BioGRID) [PMID 26496610]; NGEF (IntAct/BioGRID) [PMID 21900206]; NOL7 (IntAct/BioGRID) [PMID 21900206]; NOP56 (IntAct/BioGRID) [PMID 26496610]; NPM1 (BioGRID) [PMID 35271311]; NXF1 (BioGRID) [PMID 22658674]; PHB1 (BioGRID) [PMID 27025967]; PI4KA (IntAct/BioGRID) [PMID 21900206]; PICK1 (IntAct/BioGRID) [PMID 32296183]; PNMA1 (IntAct/BioGRID) [PMID 25416956]; PRKRA (BioGRID) [PMID 33961781].
C8orf33 interacts with PRMT1 (BioGRID) [PMID 34728620]; PTK2 (IntAct/BioGRID) [PMID 32707033]; PTPN2 (BioGRID) [PMID 27432908]; PTPN6 (IntAct/BioGRID) [PMID 27432908, 31980649]; PYHIN1 (BioGRID) [PMID 28077445]; RAF1 (BioGRID) [PMID 36244648]; RARA (BioGRID) [PMID 35271311]; RASSF1 (IntAct/BioGRID) [PMID 21900206]; RBMX2 (BioGRID) [PMID 33961781]; RC3H1 (BioGRID) [PMID 30209976]; RC3H2 (BioGRID) [PMID 30209976]; REXO4 (BioGRID) [PMID 33961781]; RNF113A (BioGRID) [PMID 35819319]; RNF151 (BioGRID) [PMID 33961781]; RPL10A (BioGRID) [PMID 33961781]; RPL11 (BioGRID) [PMID 33961781]; RPL13 (BioGRID) [PMID 33961781]; RPL14 (IntAct/BioGRID) [PMID 26186194, 28514442, 33961781]; RPL18A (IntAct/BioGRID) [PMID 28514442, 33961781]; RPL23A (BioGRID) [PMID 33961781]; RPL26L1 (BioGRID) [PMID 33961781]; RPL3 (BioGRID) [PMID 33961781]; RPL30 (BioGRID) [PMID 33961781]; RPL34 (BioGRID) [PMID 33961781]; RPL36AL (BioGRID) [PMID 33961781].
C8orf33 interacts with RPL4 (BioGRID) [PMID 33961781]; RPL7A (BioGRID) [PMID 33961781]; RPL8 (BioGRID) [PMID 33961781]; RPLP0 (BioGRID) [PMID 33961781]; RPS3A (BioGRID) [PMID 33961781]; RPS6 (BioGRID) [PMID 33961781]; RRP8 (IntAct/BioGRID) [PMID 28514442, 33961781]; RRS1 (IntAct/BioGRID) [PMID 28514442]; RSL1D1 (BioGRID) [PMID 33961781]; RYBP (IntAct) [PMID 34316702]; SF3B2 (IntAct/BioGRID) [PMID 21900206]; SNRNP70 (BioGRID) [PMID 29802200]; SNX27 (BioGRID) [PMID 34315543]; SRP68 (BioGRID) [PMID 33961781]; SRPK2 (IntAct/BioGRID) [PMID 32707033]; SURF6 (BioGRID) [PMID 33961781]; SYK (IntAct/BioGRID) [PMID 32707033]; TAOK1 (IntAct/BioGRID) [PMID 21900206]; TFAM (BioGRID) [PMID 35831314]; TNIP1 (IntAct/BioGRID) [PMID 32296183]; TRIM23 (IntAct/BioGRID) [PMID 25416956]; TRIM41 (IntAct/BioGRID) [PMID 32296183]; TSPY1 (BioGRID) [PMID 33961781]; TSPY10 (BioGRID) [PMID 33961781]; TSPY2 (BioGRID) [PMID 33961781].
C8orf33 interacts with TSPY3 (BioGRID) [PMID 33961781]; TUBA1A (IntAct/BioGRID) [PMID 21900206]; TUBB2B (IntAct/BioGRID) [PMID 21900206]; UBE2O (BioGRID) [PMID 36273042]; UFL1 (BioGRID) [PMID 32807901]; VOPP1 (IntAct) [PMID 16169070]; WIZ (IntAct/BioGRID) [PMID 21900206]; ZC3H15 (IntAct/BioGRID) [PMID 21900206]; ZC3H18 (BioGRID) [PMID 29298432]; ZC3H8 (IntAct/BioGRID) [PMID 26186194, 28514442, 33961781]; ZFP28 (IntAct/BioGRID) [PMID 21900206]; ZNF205 (IntAct/BioGRID) [PMID 21900206]; ZNF331 (IntAct/BioGRID) [PMID 21900206]; ZNF467 (BioGRID) [PMID 33961781]; ZNF526 (IntAct/BioGRID) [PMID 32296183]; ZNF574 (BioGRID) [PMID 33961781]; ZNF653 (BioGRID) [PMID 33961781]; ZNF668 (BioGRID) [PMID 33961781]; ZRANB1 (BioGRID) [PMID 35944360]; ZRSR2 (BioGRID) [PMID 26186194].